Organism: Homo sapiens
Source: Harmonizome dataset COMPARTMENTS Text-mining Protein Localization Evidence Scores
Set type: cellular component
Association: protein-cellular component associations from automated text-mining of biomedical literature
Measurement: association by text-mining

Genes (21):
ECEL1, EIF3A, HMGB3, ATRX, CBX5, SMARCA2, SMARCA4, H4C5, H4C3, H4C14, H4C15, H4C2, H4C1, H4C8, H4C9, H4C6, H4C12, H4C4, H4C11, H4C13, H4C16

Gene list: polytene chromosome chromocenter
A region at which the centric regions of polytene chromosomes are joined together. (Gene Ontology, GO_0005701)
